GO term: ubiquitin-protein transferase activator activity
Species: Dictyostelium discoideum
Database: Gene Ontology annotations
Description: Binds to and increases the activity of a ubiquitin-protein transferase.
Identifier: GO:0097027
Parent terms: is a enzyme activator activity; is a ubiquitin-protein transferase regulator activity
Child terms with annotated genes: ubiquitin ligase activator activity (3)
Aspect: molecular function
Evidence codes: IEA electronic annotation

Genes annotated directly (2):
- cdc20 (WD40 repeat-containing protein): enables, IEA
- cdh1 (WD40 repeat-containing protein): enables, IEA

Further genes annotated to more specific terms (1):
pex12
